Organism: Candida albicans SC5314
Source: Gene Ontology annotations
Aspect: molecular function
Evidence codes: IBA biological aspect of ancestor; IDA direct assay; IEA electronic annotation; IMP mutant phenotype; NAS non-traceable author statement

Genes annotated directly (3):
- CAALFM_C111290WA (uncharacterized protein): enables, IEA
- EBP1 (Ebp1p): enables, IMP PMID:10956044; IDA PMID:9760270; IDA PMID:10956044; IDA PMID:10956043; 3 more
- OYE32 (Oye32p): enables, IEA

Genes annotated directly: enables, IBA (6):
- CAALFM_CR00380WA (uncharacterized protein)
- OYE2
- CAALFM_C601420CA (uncharacterized protein)
- OYE23 (Oye23p)
- OYE22 (Oye22p)
- EBP7 (Ebp7p)

Further genes annotated to more specific terms (1):
ZTA1

GO term: NADPH dehydrogenase activity
Catalysis of the reaction: NADPH + H+ + acceptor = NADP+ + reduced acceptor.
Identifier: GO:0003959
Parent terms: is a oxidoreductase activity, acting on NAD(P)H
Child terms with annotated genes: quinone reductase (NADPH) activity (1)
